# okadaic acid

Organism: Homo sapiens
Source: DSigDB
Evidence: ChEMBL activity

Targets (1):
- CYP3A4 (cytochrome P450 family 3 subfamily A member 4)
